Organism: Macaca mulatta
Source: Gene Ontology annotations
Aspect: cellular component
Evidence codes: IBA biological aspect of ancestor; IEA electronic annotation

Genes annotated directly (2):
- BMF (Bcl2 modifying factor): part of, IBA
- MYO16: part of, IBA; IEA

Genes annotated directly: part of, IEA (42):
- CCDC102A (coiled-coil domain containing 102A)
- CGN (cingulin)
- CGNL1 (cingulin like 1)
- F6PM91
- LOC719690
- MYH1
- MYH10
- MYH11
- MYH13
- MYH14
- MYH15
- MYH16
- MYH3
- MYH4
- MYH6
- MYH7
- MYH7B
- MYH9
- MYO10
- MYO15A
- MYO15B
- MYO18A
- MYO18B
- MYO19
- MYO1A
- MYO1B
- MYO1C
- MYO1D
- MYO1E
- MYO1F
- MYO1G
- MYO1H
- MYO3A
- MYO3B
- MYO5A
- MYO5B
- MYO5C
- MYO6
- MYO7A
- MYO7B
- MYO9A
- MYO9B

Further genes annotated to more specific terms (13):
LOC697761, DYNLL2, MYL1, MYL3, TNNC1, MYL6B, MYL9, MYL4, A0A5F8AER7, MYL6, MYL12B, CETN3, LOC710137

GO term: myosin complex
A protein complex, formed of one or more myosin heavy chains plus associated light chains and other proteins, that functions as a molecular motor; uses the energy of ATP hydrolysis to move actin filaments or to move vesicles or other cargo on fixed actin filaments; has magnesium-ATPase activity and binds actin. Myosin classes are distinguished based on sequence features of the motor, or head, domain, but also have distinct tail regions that are believed to bind specific cargoes.
Identifier: GO:0016459
Parent terms: is a protein-containing complex; part of actin cytoskeleton
Child terms with annotated genes: myosin II complex (24); unconventional myosin complex (2)
